# peptide hormone binding

Organism: Caenorhabditis elegans
Source: Gene Ontology annotations
Aspect: molecular function
Evidence codes: ISS sequence or structural similarity

Binding to a peptide with hormonal activity in animals.

Genes annotated directly (1):
- daf-2 (Insulin-like receptor subunit beta;Protein kinase domain-containing protein;receptor protein-tyrosine kinase): enables, ISS PMID:9252323

Identifier: GO:0017046
Synonyms: polypeptide hormone binding
Parent terms: is a hormone binding
